Gene list: allergic rhinitis
Species: Homo sapiens
Database: Harmonizome dataset DISEASES Experimental Gene-Disease Association Evidence Scores
Description: A rhinitis that is an allergic inflammation and irritation of the nasal airways involving sneezing, runny nose, nasal congestion, itching and tearing of the eyes caused by exposure to an allergen such as pollen, dust, mold, animal dander and droppings of cockroaches or house dust mites. (Human Disease Ontology, DOID_4481)
Set type: disease
Association: gene-disease associations by integrating evidence from experimental studies
Measurement: genetic association by data aggregation from genome-wide association and other genetic association studies

Genes (12):
EMSY, SLC25A46, ENTPD6, IL2, CLEC16A, EPS15, GLI3, DNAH5, TMEM108, CROCC, TSLP, ABL2
